Curated Gene Ontology annotations of one organism
Evidence codes: ISS sequence or structural similarity

transaldolase activity (molecular function, GO:0004801)
- tal (Transaldolase): enables, ISS

Organism: Candidatus Hamiltonella defensa 5AT (Acyrthosiphon pisum)
